Organism: Caenorhabditis elegans
Source: WormEnrichr library Coexpression Predicted GO Biological Process 2018
Set type: genes predicted for the term from their co-expression with genes already linked to it

Genes (200):
aat-3, abts-3, acr-12, acr-2, acy-1, acy-2, aex-3, ajm-1, apa-2, aptf-1, ast-1, atgp-1, B0198.3, bbs-2, bbs-8, bug-1, C56G2.4, cab-1, ccb-1, ccep-290, cdh-3, cdk-14, cdka-1, cdkl-1, ceh-24,
ceh-31, ceh-6, cfi-1, cha-1, che-11, che-12, che-2, che-3, cka-2, ckr-2, clip-1, cls-3, cmk-1, cpna-5, daf-19, daf-3, ddr-1, dep-1, dgk-1, dma-1, dop-5, dyc-1, dyf-1, dyf-18, dyf-2,
dyf-6, dyn-1, dys-1, egl-10, egl-19, egl-2, egl-30, egl-8, exc-5, exc-7, F10E7.9, F26E4.3, F47G4.4, feh-1, fmi-1, frm-3, gar-2, gbb-1, gbb-2, gcy-22, gcy-23, gcy-32, gcy-8, glc-3, glr-1,
glr-5, gpa-7, gpb-1, grk-2, hda-4, hif-1, hlb-1, ida-1, ift-139, inpp-1, jac-1, jkk-1, jmjd-3.1, jnk-1, jph-1, kin-1, kin-29, klc-2, lad-2, ldb-1, lgc-39, lgc-4, lim-4, lin-14, lin-17,
lin-2, lin-59, lrch-1, lron-14, M03C11.1, madd-2, madd-4, magi-1, mapk-15, marc-5, mec-1, mgl-3, mks-3, nca-2, ncx-4, nhr-3, olrn-1, osm-1, osm-12, osm-5, pag-3, pde-4, plc-1, plx-2, ptp-3,
qui-1, rab-3, rbf-1, rhgf-2, ric-19, rimb-1, rpm-1, rrc-1, sad-1, sbt-1, scd-2, shn-1, slo-1, slo-2, slt-1, sma-9, sng-1, snn-1, snt-4, sol-1, spc-1, stn-1, sup-37, syd-1, syg-1,
syg-2, tag-180, tbc-16, tbc-18, tbc-8, ten-1, tom-1, tpa-1, trk-1, ttx-1, tub-2, twk-11, twk-17, twk-43, tyra-3, ubc-17, uig-1, unc-10, unc-103, unc-104, unc-115, unc-13, unc-14, unc-16, unc-18,
unc-2, unc-25, unc-3, unc-30, unc-31, unc-33, unc-36, unc-41, unc-43, unc-44, unc-51, unc-53, unc-7, unc-70, unc-73, unc-77, unc-79, unc-80, unc-86, unc-9, vab-3, Y67D8C.9, zag-1, zfh-2, zoo-1

Gene set: plasma membrane bounded cell projection organization (GO:0120036)
